Structure: prechordal plate
Species: Danio rerio
Database: Alliance of Genome Resources curated wild-type expression
Description: Axial hypoblast located anterior to the chorda mesoderm; the polster is its most anterior region.
Identifier: ZFA:0000060
Parent terms: is a anatomical entity; is a portion of tissue; part of axial mesoderm
Child terms with annotated genes: polster (378)
Aspect: zebrafish anatomy
Further genes annotated only to more specific terms: 342

Genes expressed here (92):
- lft2 (lefty2): (Gastrula:75%-epiboly, RNA in situ) PMID:10375514; (Segmentation:1-4 somites, RNA in situ) PMID:10375514; 2 more
- tle3a (TLE family member 3, transcriptional corepressor a): (Segmentation:1-4 somites, RNA in situ); (Segmentation:5-9 somites, RNA in situ); 1 more
- timp4.1 (TIMP metallopeptidase inhibitor 4, tandem duplicate 1): (Segmentation:5-9 somites, RNA in situ) PMID:29700225
- anxa11a (annexin A11a): (Segmentation:5-9 somites, RNA in situ); (Segmentation:1-4 somites, RNA in situ); 1 more
- admp (anti-dorsalizing morphogenic protein): (Gastrula:Bud, RNA in situ) PMID:11784095; (Gastrula:Bud, RNA in situ) PMID:11862464; 1 more
- oxr1b (oxidation resistance 1b): (Segmentation:10-13 somites, RNA in situ) PMID:36130215
- dbx1a (developing brain homeobox 1a): (Gastrula:Bud, RNA in situ) PMID:9053309
- kirrel2 (kirre like nephrin family adhesion molecule 2): (Segmentation:1-4 somites, RNA in situ); (Segmentation:5-9 somites, RNA in situ); 1 more
- tmem120aa (transmembrane protein 120Aa): (Gastrula:75%-epiboly, RNA in situ) PMID:29700225
- pitx2 (paired-like homeodomain 2): (Gastrula:75%-epiboly, RNA in situ) PMID:31312422; (Gastrula:75%-epiboly, RNA in situ) PMID:10662647; 8 more
- b3gnt5b (UDP-GlcNAc:betaGal beta-1,3-N-acetylglucosaminyltransferase 5b): (Gastrula:Bud, RNA in situ) PMID:29700225
- nmt1b (N-myristoyltransferase 1b): (Segmentation:5-9 somites, RNA in situ) PMID:29700225
- jpt2 (Jupiter microtubule associated homolog 2): (Gastrula:Bud, RNA in situ)
- gsc (goosecoid): (Blastula:30%-epiboly, RNA in situ) PMID:20463883; (Gastrula:Bud, RNA in situ) PMID:7600961; 50 more
- csrnp1b (cysteine and serine rich nuclear protein 1b): (Gastrula:Bud, RNA in situ) PMID:19544579
- ckbb (creatine kinase, brain b): (Gastrula:Bud, RNA in situ) PMID:11731259
- enc3 (ectodermal-neural cortex 3): (Gastrula:75%-epiboly, RNA in situ) PMID:23201577; (Gastrula:Bud, RNA in situ) PMID:23201577
- mdkb (midkine b): (Segmentation:10-13 somites, RNA in situ) PMID:18058915; (Segmentation:10-13 somites, RNA in situ) PMID:11133157
- bhlhe41 (basic helix-loop-helix family, member e41): (Gastrula:75%-epiboly, RNA in situ) PMID:19578937
- il17rd (interleukin 17 receptor D): (Segmentation:1-4 somites, RNA in situ); (Segmentation:5-9 somites, RNA in situ); 1 more
- mllt1b (MLLT1 super elongation complex subunit b): (Gastrula:Bud, RNA in situ) PMID:29700225
- fzd8b (frizzled class receptor 8b): (Segmentation:1-4 somites, RNA in situ); (Segmentation:10-13 somites, RNA in situ); 1 more
- lama5 (laminin subunit alpha 5): (Gastrula:Bud, RNA in situ)
- ccn1l2 (cellular communication network factor 1, like 2): (Pharyngula:Prim-5, RNA in situ) PMID:20503371
- vasna (vasorin a): (Segmentation:5-9 somites, RNA in situ) PMID:16125671
- slc30a7 (solute carrier family 30 member 7): (Segmentation:1-4 somites, RNA in situ)
- ndr2 (nodal-related 2): (Gastrula:75%-epiboly, RNA in situ) PMID:16904099; (Gastrula:75%-epiboly, RNA in situ) PMID:10572031; 1 more
- icn (ictacalcin): (Segmentation:5-9 somites, RNA in situ) PMID:29700225
- bmper (BMP binding endothelial regulator): (Gastrula:75%-epiboly, RNA in situ) PMID:16439480; (Gastrula:Bud, RNA in situ) PMID:16439480
- nog1 (noggin 1): (Gastrula:75%-epiboly, RNA in situ) PMID:10491267; (Gastrula:75%-epiboly, RNA in situ) PMID:20463883; 4 more
- cdk5rap3 (CDK5 regulatory subunit associated protein 3): (Segmentation:5-9 somites, RNA in situ) PMID:21523853; (Gastrula:90%-epiboly, RNA in situ) PMID:21523853
- tbx16 (T-box transcription factor 16): (Gastrula:Bud, RNA in situ) PMID:17965052; (Gastrula:75%-epiboly, RNA in situ) PMID:18719251; 4 more
- cxcr4a (C-X-C motif chemokine receptor 4a): (Gastrula:Bud, RNA in situ) PMID:18719251
- snai1a (snail family zinc finger 1a): (Gastrula:75%-epiboly, RNA in situ) PMID:32488346
- tbxta (T-box transcription factor Ta): (Gastrula:75%-epiboly, RNA in situ) PMID:10545242
- otx2b (orthodenticle homeobox 2b): (Gastrula:Bud, RNA in situ) PMID:25150888
- pcdh18a (protocadherin 18a): (Gastrula:Bud, RNA in situ) PMID:18468594; (Segmentation:1-4 somites, RNA in situ) PMID:18468594; 1 more
- mmp15b (matrix metallopeptidase 15b): (Gastrula:Bud, RNA in situ) PMID:22684036; (Gastrula:75%-epiboly, RNA in situ) PMID:22684036; 1 more
- shha (sonic hedgehog signaling molecule a): (Gastrula:Bud, RNA in situ) PMID:15582776; (Gastrula:Bud, RNA in situ) PMID:15728669
- prdm14 (PR domain containing 14): (Segmentation:1-4 somites, RNA in situ) PMID:23136389
- cdon (cell adhesion associated, oncogene regulated): (Segmentation:10-13 somites, RNA in situ) PMID:25001599; (Segmentation:14-19 somites, RNA in situ) PMID:25001599
- bmp7a (bone morphogenetic protein 7a): (Gastrula:90%-epiboly, RNA in situ) PMID:10662635
- cdx1b (caudal type homeobox 1 b): (Segmentation:1-4 somites, RNA in situ) PMID:33197427; (Gastrula:75%-epiboly, RNA in situ) PMID:18234726
- cldn3c (claudin 3c): (Gastrula:Bud, RNA in situ)
- aplnra (apelin receptor a): (Segmentation:10-13 somites, RNA in situ) PMID:17085078; (Gastrula:75%-epiboly, RNA in situ) PMID:17085078; 5 more
- scarb2a (scavenger receptor class B, member 2a): (Segmentation:5-9 somites, RNA in situ) PMID:26743566
- ovol1a (ovo-like zinc finger 1a): (Segmentation:1-4 somites, RNA in situ) PMID:20463035
- ezrb (ezrin b): (Gastrula:Bud, RNA in situ) PMID:16638810
- sox9b (SRY-box transcription factor 9b): (Segmentation:10-13 somites, RNA in situ) PMID:15689370
- otx1 (orthodenticle homeobox 1): (Gastrula:90%-epiboly, RNA in situ) PMID:8619954
- ddit4 (DNA damage inducible transcript 4): (Gastrula:90%-epiboly, RNA in situ) PMID:23300740
- tcf7 (transcription factor 7): (Gastrula:Bud, RNA in situ) PMID:15765502
- drl (draculin): (Gastrula:90%-epiboly, RNA in situ) PMID:21637786; (Gastrula:90%-epiboly, RNA in situ) PMID:10433904; 1 more
- noto (notochord homeobox): (Segmentation:5-9 somites, RNA in situ) PMID:17592114; (Gastrula:Bud, RNA in situ) PMID:16873584; 1 more
- oprm1 (opioid receptor, mu 1): (Gastrula:Bud, RNA in situ) PMID:23226419
- idh1 (isocitrate dehydrogenase (NADP(+)) 1): (Segmentation:10-13 somites, RNA in situ) PMID:24588364; (Segmentation:14-19 somites, RNA in situ) PMID:24588364; 1 more
- isl1a (ISL LIM homeobox 1a): (Gastrula:75%-epiboly, RNA in situ) PMID:31312422
- foxa (forkhead box A sequence): (Segmentation:10-13 somites, RNA in situ) PMID:9683740
- hspa5 (heat shock protein family A (Hsp70) member 5): (Gastrula:Bud, RNA in situ)
- sesn1 (sestrin 1): (Segmentation:1-4 somites, RNA in situ) PMID:17038485; (Gastrula:75%-epiboly, RNA in situ) PMID:17038485
- sec61a1b (SEC61 translocon subunit alpha 1b): (Segmentation:5-9 somites, RNA in situ)
- tob1a (transducer of ERBB2, 1a): (Segmentation:5-9 somites, RNA in situ) PMID:16890162
- chrd (chordin): (Gastrula:90%-epiboly, RNA in situ) PMID:9441687; (Gastrula:75%-epiboly, RNA in situ) PMID:18248235; 1 more
- epha7 (eph receptor A7): (Gastrula:Bud, RNA in situ) PMID:8806819
- ca8 (carbonic anhydrase 8 (inactive)): (Segmentation:10-13 somites, RNA in situ) PMID:30862666
- fzd8a (frizzled class receptor 8a): (Segmentation:10-13 somites, RNA in situ) PMID:18924237; (Gastrula:Bud, RNA in situ) PMID:19258008; 2 more
- foxa2 (forkhead box A2): (Segmentation:10-13 somites, RNA in situ) PMID:7687227; (Gastrula:75%-epiboly, RNA in situ) PMID:18234726; 3 more
- sdc4 (syndecan 4): (Gastrula:75%-epiboly, RNA in situ) PMID:27143125
- oprd1a (opioid receptor, delta 1a): (Gastrula:Bud, RNA in situ) PMID:23226419
- dact1 (dishevelled binding antagonist of beta catenin 1): (Gastrula:75%-epiboly, RNA in situ) PMID:15188426
- nkx2.2b (NK2 homeobox 2b): (Gastrula:Bud, RNA in situ) PMID:15582776
- dact2 (dishevelled binding antagonist of beta catenin 2): (Gastrula:75%-epiboly, RNA in situ) PMID:39570288; (Segmentation:1-4 somites, RNA in situ) PMID:39570288
- hlx1 (H2.0 like homeo box 1): (Gastrula:Bud, RNA in situ) PMID:18701549
- bmp4 (bone morphogenetic protein 4): (Segmentation:10-13 somites, RNA in situ) PMID:19004855; (Gastrula:75%-epiboly, RNA in situ) PMID:16569702; 8 more
- foxa3 (forkhead box A3): (Segmentation:10-13 somites, RNA in situ) PMID:9683740; (Gastrula:90%-epiboly, RNA in situ) PMID:21172337; 6 more
- st6gal2a (ST6 beta-galactosamide alpha-2,6-sialyltranferase 2a): (Gastrula:75%-epiboly, RNA in situ) PMID:20855889
- rnf111 (ring finger protein 111): (Gastrula:Bud, RNA in situ) PMID:25619648
- ctslb (cathepsin Lb): (Gastrula:Bud, RNA in situ) PMID:25619648; (Gastrula:90%-epiboly, RNA in situ) PMID:17965052; 51 more
- frzb (frizzled related protein): (Segmentation:5-9 somites, RNA in situ) PMID:16504595; (Gastrula:Bud, RNA in situ) PMID:16504595
- dkk1b (dickkopf WNT signaling pathway inhibitor 1b): (Gastrula:Bud, RNA in situ) PMID:21889616; (Gastrula:Bud, RNA in situ) PMID:25150888; 6 more
- wu:fc18c07 (wu:fc18c07): (Segmentation:14-19 somites, RNA in situ); (Segmentation:5-9 somites, RNA in situ)
- loxl5b (lysyl oxidase-like 5b): (Segmentation:14-19 somites, RNA in situ) PMID:17543297
- csrp1a (cysteine and glycine rich protein 1a): (Gastrula:Bud, RNA in situ) PMID:17592114
- prdm1a (PR domain containing 1a, with ZNF domain): (Segmentation:5-9 somites, RNA in situ) PMID:18231586; (Segmentation:10-13 somites, RNA in situ) PMID:15623803
- mych (myelocytomatosis oncogene homolog): (Segmentation:1-4 somites, RNA in situ) PMID:18446220; (Gastrula:75%-epiboly, RNA in situ) PMID:18446220
- otx2a (orthodenticle homeobox 2a): (Gastrula:Bud, RNA in situ) PMID:8619954; (Gastrula:90%-epiboly, RNA in situ) PMID:8619954
- lft1 (lefty1): (Segmentation:5-9 somites, RNA in situ) PMID:10375514; (Segmentation:1-4 somites, RNA in situ) PMID:33197427; 5 more
- cdh1 (cadherin 1, type 1, E-cadherin (epithelial)): (Gastrula:90%-epiboly, RNA in situ) PMID:17965052; (Segmentation:1-4 somites, RNA in situ) PMID:23667256; 3 more
- oprd1b (opioid receptor, delta 1b): (Gastrula:Bud, RNA in situ) PMID:23226419
- tdgf1 (teratocarcinoma-derived growth factor 1): (Gastrula:75%-epiboly, RNA in situ) PMID:29488319
- nucb2a (nucleobindin 2a): (Segmentation:1-4 somites, RNA in situ); (Segmentation:10-13 somites, RNA in situ); 1 more
- col8a1a (collagen, type VIII, alpha 1a): (Pharyngula:Prim-5, RNA in situ) PMID:19035365; (Segmentation:10-13 somites, RNA in situ) PMID:19035365; 3 more
